Familial rhabdoid tumor ORPHA:231108
Homo sapiens, Enrichr library Orphanet Augmented 2021

Set type: genes associated with a disease
Resource: http://www.orphadata.org/

Genes (100):
- ANKRD13B (ankyrin repeat domain 13B)
- AP3D1 (adaptor related protein complex 3 subunit delta 1)
- ATAD3A (ATPase family AAA domain containing 3A)
- BOP1 (BOP1 ribosomal biogenesis factor)
- CAD (carbamoyl-phosphate synthetase 2, aspartate transcarbamylase, and dihydroorotase)
- CARM1 (coactivator associated arginine methyltransferase 1)
- CBX2 (chromobox 2)
- CDH24 (cadherin 24)
- CDK16 (cyclin dependent kinase 16)
- CEP131 (centrosomal protein 131)
- CHAF1A (chromatin assembly factor 1 subunit A)
- CHERP (calcium homeostasis endoplasmic reticulum protein)
- CHTF18 (chromosome transmission fidelity factor 18)
- CIZ1 (CDKN1A interacting zinc finger protein 1)
- CPSF1 (cleavage and polyadenylation specific factor 1)
- CSNK1E (casein kinase 1 epsilon)
- DDX54 (DEAD-box helicase 54)
- DVL2 (dishevelled segment polarity protein 2)
- EEF2 (eukaryotic translation elongation factor 2)
- EHMT2 (euchromatic histone lysine methyltransferase 2)
- EIF4G1 (eukaryotic translation initiation factor 4 gamma 1)
- ERCC2 (ERCC excision repair 2, TFIIH core complex helicase subunit)
- FARSA (phenylalanyl-tRNA synthetase subunit alpha)
- FASN (fatty acid synthase)
- FBXL19 (F-box and leucine rich repeat protein 19)
- H2AX (H2A.X variant histone)
- HCFC1 (host cell factor C1)
- HMGA1 (high mobility group AT-hook 1)
- ILF3 (interleukin enhancer binding factor 3)
- INCENP (inner centromere protein)
- INTS1 (integrator complex subunit 1)
- KDM1A (lysine demethylase 1A)
- KHSRP (KH-type splicing regulatory protein)
- KLC2 (kinesin light chain 2)
- LIG1 (DNA ligase 1)
- LMNB2 (lamin B2)
- LONP1 (lon peptidase 1, mitochondrial)
- MAZ (MYC associated zinc finger protein)
- MCM2 (minichromosome maintenance complex component 2)
- MCM7 (minichromosome maintenance complex component 7)
- MED24 (mediator complex subunit 24)
- MEN1 (menin 1)
- MTA1 (metastasis associated 1)
- MYBBP1A (MYB binding protein 1a)
- NACC1 (nucleus accumbens associated 1)
- NOC2L (NOC2 like nucleolar associated transcriptional repressor)
- NT5DC2 (5'-nucleotidase domain containing 2)
- PARP1 (poly(ADP-ribose) polymerase 1)
- PELP1 (proline, glutamate and leucine rich protein 1)
- PES1 (pescadillo ribosomal biogenesis factor 1)
- PKMYT1 (protein kinase, membrane associated tyrosine/threonine 1)
- PLK1 (polo like kinase 1)
- POLD1 (DNA polymerase delta 1, catalytic subunit)
- PPP5C (protein phosphatase 5 catalytic subunit)
- PRKCSH (PRKCSH beta subunit of glucosidase II)
- PRMT1 (protein arginine methyltransferase 1)
- PRPF19 (pre-mRNA processing factor 19)
- PRRC2A (proline rich coiled-coil 2A)
- PSMD3 (proteasome 26S subunit, non-ATPase 3)
- PTBP1 (polypyrimidine tract binding protein 1)
- RABL6 (RAB, member RAS oncogene family like 6)
- RAC3 (Rac family small GTPase 3)
- RAD54L (RAD54 like)
- RAVER1 (ribonucleoprotein, PTB binding 1)
- RBM10 (RNA binding motif protein 10)
- RECQL4 (RecQ like helicase 4)
- SAFB (scaffold attachment factor B)
- SAMD1 (sterile alpha motif domain containing 1)
- SCRIB (scribble planar cell polarity protein)
- SETD1A (SET domain containing 1A, histone lysine methyltransferase)
- SF3A2 (splicing factor 3a subunit 2)
- SGTA (small glutamine rich tetratricopeptide repeat co-chaperone alpha)
- SMARCA4 (SWI/SNF related BAF chromatin remodeling complex subunit ATPase 4)
- SMARCB1 (SWI/SNF related BAF chromatin remodeling complex subunit B1)
- SMARCD1 (SWI/SNF related BAF chromatin remodeling complex subunit D1)
- SMPD4 (sphingomyelin phosphodiesterase 4)
- SNAPC4 (small nuclear RNA activating complex polypeptide 4)
- SNRPA (small nuclear ribonucleoprotein polypeptide A)
- SOX12 (SRY-box transcription factor 12)
- SPINDOC (spindlin interactor and repressor of chromatin binding)
- SREBF2 (sterol regulatory element binding transcription factor 2)
- SRRT (serrate, RNA effector molecule)
- SSRP1 (structure specific recognition protein 1)
- TCF3 (transcription factor 3)
- TEDC2 (tubulin epsilon and delta complex 2)
- TELO2 (telomere maintenance 2)
- THOP1 (thimet oligopeptidase 1)
- TMEM201 (transmembrane protein 201)
- TNPO2 (transportin 2)
- TOMM40 (translocase of outer mitochondrial membrane 40)
- TRAF7 (TNF receptor associated factor 7)
- TRIM28 (tripartite motif containing 28)
- TTLL12 (tubulin tyrosine ligase like 12)
- U2AF2 (U2 small nuclear RNA auxiliary factor 2)
- VARS1 (valyl-tRNA synthetase 1)
- WDR5 (WD repeat domain 5)
- WIZ (WIZ zinc finger)
- ZBTB12 (zinc finger and BTB domain containing 12)
- ZNF598 (zinc finger protein 598, E3 ubiquitin ligase)
- ZNF777 (zinc finger protein 777)
